# Hoxb8 (homeobox B8)

Organism: Mus musculus
Source: TFLink, small- and large-scale evidence

Targets (3):
Acta2, Mylk, Tagln
